Organism: Drosophila melanogaster
Source: Alliance of Genome Resources curated wild-type expression

Genes expressed here (1):
- Or33a (Odorant receptor 33a): (larval stage, in situ reporter) PMID:19502424

Structure: larval antennal lobe glomerulus 33a
Glomerulus 33a is located in the larval antennal lobe (LAL), dorsolaterally to glomerulus 59a, dorsal to glomerulus 49a, and anteromedial to glomerulus 63a. It is innervated by an axon from the larval olfactory receptor neuron Or33a (Masuda-Nakagawa et al., 2009).
Identifier: FBbt:00100404
Parent terms: is a embryonic/larval antennal lobe glomerulus
